Influenza A virus (A/turkey/Ontario/6118/1968(H8N4)): curated Gene Ontology annotations
Source: UniProt-GOA
Evidence codes: ISS sequence or structural similarity

host cell cytoplasm (cellular component, GO:0030430)
- PA (Protein PA-X): located in, ISS

host cell nucleus (cellular component, GO:0042025)
- PA: located in, ISS
